# ZNF543 (zinc finger protein 543)

Organism: Homo sapiens
Source: ChEA3 tissue library, skin
Content: genes co-expressed with the factor in samples of this tissue

Co-expressed genes (300):
ACBD7 LRRC57 ZNF844 NCMAP ZNF660 ZNF765 GLIPR1L2 SLC60A2 FAM221A RP5-1000K24.2 OR51E2 NIBAN3 ZNF382 CA5A FFAR4 ZKSCAN3 AP4S1 ZNF665 SAG C2orf81 CHST6 EYS ZNF383 KLB BCL2L15
FCAR RP11-286N22.8 C5AR2 RP11-307A17.2 ZCCHC8 FAM227A RP11-153M7.3 ZNF556 ZNF793 ZFP14 THAP6 NPFFR1 ZNF250 ZNF557 MBD5 ZNF451 RP11-586D19.1 MTFMT MPLKIP ZBTB8B XKR9 SLC35E3 PPP5D1P CRX CNKSR3
CDKL5 PDE6A C4orf36 A1BG SCAND2P KIF6 KIR3DX1 TCF23 FRRS1L ZNF713 TMEM213 ZNF774 YWHAQP5 ZNF726 ZNF20 ADGRG2 ZNF8 SLC6A4 ZNF674 ZNF101 TSLIG3C GALR1 ABHD1 COL28A1 WHAMM
RPS6KA5 MCF2L2 TOGARAM2 KCNA7 PTGES3L SLC28A2 AC073065.3 TMEM192 MORN3 AKAP5 MEFV AGXT GYG2P1 TBL1XR1 HAMP EXOSC6 GTPBP10 EFCAB3 SCAI HYCC2 CATSPERB RP11-169L17.3 EAF1 SNIP1 ASB18
ETF1P2 CFAP92 GSG1 EIF4E TOR1AIP2 ACSM2B SCN3B PTGR2 IYD ZNF714 CENPL ZBTB25 RHEX SERPINA10 SPIB LRIG2 DRC8 ORC4 F2RL3 ZNF154 GRM6 L2HGDH RP11-386I23.1 SPATA6L ZNF345
ZNF431 RNF125 SMAD2 LAIR1 ZNF766 WHAMMP3 ZNF785 MRPS17P1 SSTR2 PDE4C HCFC2 TERB1 AGO3 CTRC RP11-393I2.2 RRN3P1 ZNF829 CRLF3 PSPN ZNF626 CTCFL HCAR1 SVOP TMEM236 PCDHA4
TMEM266 ZNF891 LINC02898 CNOT7 PCDHGA8 RAB21 NR5A2 LYRM7 PKD1L2 RC3H1 ZNF850 RP11-644F5.10 CEP43 INO80D NUGGC ASB3 CYP1A2 TMEM67 HELB PMCHL1 GEMIN6 SMIM31 CRYBB2P1 TAF8 CNOT2
NOL9 UNC13C ZNF529 ZNF430 KCNG4 TRIM73 DMAC2L WEE1 DBT TMEM116 LILRA2 PHC3 TPTE2P2 YAF2 CFAP74 CCL28 WHAMMP2 PSMG4 RP11-52B19.10 USHBP1 KLHL33 PPIP5K2 NUCLEOLINP1 ADH4 LDHAL6CP
ZNF506 RNF115 GVQW1 NAPG PLEKHD1 ZBTB8A NPAP1 SLC35A3 USP8 ABCC6 ADGRD2 FAM204A KANSL1 CYP20A1 ABHD18 HYPK AP006285.1 AP006285.2 KATNBL1 VCPIP1 CCDC198 HNRNPH1 ZNF169 HDIP1 OLA1P3
ZNF548 RP11-646I6.3 SRARP CYSLTR1 NLRP12 ZNF554 GOSR1 ZNF347 AC005281.1 PIGP PCDHB9 TVP23C CHRNA7 LRRTM2 HAUS3 CATSPERG DDX52 RASGRP3 PLA2G2C DNAL1 ZNF26 CTD-2345H1.1 NAV3 XPNPEP3 CFAP54
SCIMP RP11-44F14.1 PRR19 COQ10B TRAPPC2 METTL21A TMC2 LRTOMT AFG2A ATP1A4 ZC3H12B POC1B RP11-578F21.1 TMEM191C C15orf40 ZNF675 TMEM170A ZNF681 GABPB2 ZNF440 MOBP SLC25A16 IZUMO2 SYAP1 CACNG8
TLR10 CIBAR1P2 ZNF791 RP3-449O17.1 TTC16 DACT3 ZNF789 IGSF6 METTL2B GP2 DGKB PRR27 MYT1L TMEM106B CTB-14A14.2 EML6 SLC36A2 NWD1 EPPIN CDC20B ETFBKMT CCDC62 METTL15 AC110926.4 TSC22D2
